Organism: Homo sapiens
Source: CellMarker 2.0
Tissue: Bile duct
Condition: Cholangiocarcinoma

Marker genes (2):
- IL10 (interleukin 10): reported as IL-10; experiment (PMID 35033156)
- MRC1 (mannose receptor C-type 1): reported as CD206; experiment (PMID 35033156)

Cell type: M2 macrophage, Bile duct, Cholangiocarcinoma
Cell Ontology: CL:0000890
Papers: Macrophages-aPKC-CCL5 Feedback Loop Modulates the Progression and Chemoresistance in Cholangiocarcinoma. Journal of experimental & clinical cancer research : CR 2022 (PMID 35033156)
